# ZNF211 (zinc finger protein 211)

Organism: Homo sapiens
Source: GTRD 20.06
Method: at least one ChIP-seq meta-cluster of the factor in the promoter, -1000 to +100 bp from the transcription start site

Bound genes (10):
- AL355870.1
- ENSG00000256293
- ENSG00000269519
- ENSG00000267355
- ENSG00000234117
- ENSG00000222496
- E2F5 (E2F transcription factor 5)
- MSH2 (mutS homolog 2)
- ENSG00000213149
- RNU6-406P (RNA, U6 small nuclear 406, pseudogene)
